Organism: Homo sapiens
Source: GenCC gene-disease validity submissions

Genes (1):
- CCDC88C (coiled-coil and HOOK domain protein 88C): moderate (autosomal recessive, Ambry Genetics); strong (autosomal recessive, Genomics England PanelApp); strong (autosomal recessive, Labcorp Genetics (formerly Invitae)) PMID:21031079 PMID:23042809; strong (autosomal recessive, G2P) PMID:23042809

Disease: hydrocephalus, nonsyndromic, autosomal recessive 1
Identifier: MONDO:0009360
